tsg101
Homo sapiens, Harmonizome dataset GeneRIF Biological Term Annotations

tumor susceptibility 101. The protein encoded by this gene belongs to a group of apparently inactive homologs of ubiquitin-conjugating enzymes. The gene product contains a coiled-coil domain that interacts with stathmin, a cytosolic phosphoprotein implicated in tumorigenesis. The protein may play a role in cell growth and differentiation and act as a negative growth regulator. In vitro steady-state expression of this tumor susceptibility gene appears to be important for maintenance of genomic stability and cell cycle regulation. Mutations and alternative splicing in this gene occur in high frequency in breast cancer and suggest that defects occur during breast cancer tumorigenesis and/or progression. [provided by RefSeq, Jul 2008] (NCBI Entrez Gene Database, 7251)

Set type: biological term
Association: gene-biological term associations from literature-supported statements describing functions of genes
Measurement: association by literature curation

Genes (34):
AATF, ALG2, BRCA1, CCND1, CCNE1, CDKN1A, CEP55, CHMP4B, CUL5, DAXX, EGFR, F2R, GGA1, GGA2, GGA3, HARS1, HGS, ISG15, LITAF, LRSAM1, MGRN1, NEDD4, PDCD6IP, PEG10, PPIA,
PRKCA, SNX1, SP1, TOM1L1, TP53, TSG101, VPS37B, VPS37C, VPS4B
